Organism: Homo sapiens
Source: Alliance of Genome Resources disease annotations
Evidence codes: IEA electronic annotation; IEP expression pattern

Associated genes (7):
- ACO1 (aconitase 1): implicated via orthology, IEA based on Aco1 (Rno)
- CFTR (CF transmembrane conductance regulator): implicated via orthology, IEA based on Cftr (Rno)
- IL27 (interleukin 27): marker, IEP PMID:31702083
- SLC11A2 (solute carrier family 11 member 2): marker via orthology, IEA based on Slc11a2 (Rno)
- STAT3 (signal transducer and activator of transcription 3): implicated via orthology, IEA based on Stat3 (Rno)
- TFRC (transferrin receptor): marker via orthology, IEA based on Tfrc (Rno)
- VEGFA (vascular endothelial growth factor A): marker via orthology, IEA based on Vegfa (Rno)

Disease: duodenal ulcer
A PEPTIC ULCER located in the DUODENUM.
Identifier: DOID:1724
Synonyms: Curling's ulcer; Curling's ulcers; Curling ulcer; duodenal ulcers; stress ulcer
Parent terms: is a peptic ulcer disease
